Organism: Homo sapiens
Source: Harmonizome dataset DisGeNET Gene-Disease Associations
Set type: disease
Association: gene-disease associations curated from genetic association studies
Measurement: genetic association by data aggregation from genome-wide association and other genetic association studies

Genes (27):
AFP, APC, CDKN2B, CRIPTO, CRIPTO3, CYP1A1, DDX1, DDX4, DNMT3B, DNMT3L, ERBB2, FGF4, IFNGR2, IGF1R, IL10, KITLG, MDM2, MRPL28, NXT1, POLB, RASSF1, RHO, SEM1, SNED1, SUB1,
TNF, TP53

Gene set: Testicular Nonseminoma
Link: https://www.disgenet.org/browser/0/1/0/C1335059
